# phosphatidylinositol 3-kinase binding

Organism: Xenopus laevis
Source: Gene Ontology annotations
Aspect: molecular function
Evidence codes: IDA direct assay; IEA electronic annotation; ISS sequence or structural similarity

Binding to a phosphatidylinositol 3-kinase, any enzyme that catalyzes the addition of a phosphate group to an inositol lipid at the 3' position of the inositol ring.

Genes annotated directly (3):
- insr.L (insulin receptor L homeolog): enables, IEA; ISS
- igf1r.S (insulin like growth factor 1 receptor S homeolog): enables, IEA; ISS
- irs1.L (insulin receptor substrate 1 L homeolog): enables, IDA PMID:7791763

Genes annotated directly: enables, IEA (5):
hcst.S igf1r.L insrr.L insrr.S irs1.S

Identifier: GO:0043548
Synonyms: phosphoinositide 3-kinase binding; PI3K binding
Parent terms: is a protein binding
